Disease: Boudin-Mortier syndrome
Species: Homo sapiens
Database: GenCC gene-disease validity submissions
Identifier: MONDO:0859194

Genes (1):
- NPR3 (natriuretic peptide receptor 3): strong (autosomal recessive, Labcorp Genetics (formerly Invitae)) PMID:30032985; strong (autosomal recessive, PanelApp Australia) PMID:30032985; strong (autosomal recessive, G2P) PMID:30032985
